Transcription factor: Xbp1 (X-box binding protein 1) (part 2 of 2)
Species: Mus musculus
Database: TFLink, small- and large-scale evidence

Targets, continued:
Mrpl12, Mrpl13, Mrpl14, Mrpl16, Mrpl17, Mrpl18, Mrpl2, Mrpl20, Mrpl21, Mrpl27, Mrpl3, Mrpl30, Mrpl34, Mrpl35, Mrpl36, Mrpl37, Mrpl4, Mrpl40, Mrpl41, Mrpl43, Mrpl44, Mrpl45, Mrpl48, Mrpl49, Mrpl50,
Mrpl51, Mrpl52, Mrpl53, Mrpl54, Mrpl55, Mrpl57, Mrps10, Mrps14, Mrps16, Mrps17, Mrps18a, Mrps18b, Mrps18c, Mrps21, Mrps23, Mrps30, Mrps31, Mrps34, Mrps5, Mrps6, Mrps9, Mrrf, Mrtfa, Mrtfb, Mrto4,
Ms4a6b, Msantd2, Msh2, Msh5, Msi2, Msl1, Msl2, Msl3, Msmo1, Msrb1, Mst1, Msto1, Mt-Cyb, Mt1, Mtarc2, Mtbp, Mtch1, Mtch2, Mtco2, Mtdh, Mterf2, Mterf3, Mtf1, Mtfr1, Mthfd1,
Mthfd2, Mthfr, Mthfsd, Mtif2, Mtln, Mtm1, Mtmr1, Mtmr10, Mtmr11, Mtmr12, Mtmr14, Mtmr2, Mtmr3, Mtmr4, Mtmr6, Mtnd6, Mtnr1a, Mtor, Mtr, Mtrex, Mtrr, Mttp, Mturn, Mtus1, Mtx2,
Mtx3, Mul1, Mup21, Mup3, Mus81, Mutyh, Mvb12a, Mvd, Mvk, Mx2, Mxd1, Mxd3, Mxd4, Mxi1, Myadm, Mybbp1a, Myc, Mycbp, Mycbp2, Mycl, Mydgf, Myh10, Myh14, Myh9, Myl12a,
Myl6, Myl6b, Mynn, Myo10, Myo18a, Myo18b, Myo19, Myo1c, Myo1e, Myo5b, Myo6, Myo7a, Myo9a, Myo9b, Myorg, Mypop, Mysm1, Mzf1, Mzt2, N4bp1, N4bp2, N4bp2l1, N4bp2l2, Naa12, Naa16,
Naa20, Naa25, Naa30, Naa35, Naa38, Naa40, Naa50, Naa60, Naaa, Nab2, Nabp1, Nabp2, Nadk, Nadk2, Naf1, Naga, Nagk, Naglu, Nagpa, Nags, Nampt, Nanp, Nans, Nap1l1, Nap1l4,
Napa, Napb, Napepld, Naprt, Narf, Nars1, Nars2, Nat10, Nat8f1, Nat8f2, Nat9, Natd1, Naxd, Nbas, Nbeal1, Nbeal2, Nbr1, Ncald, Ncapd2, Ncapg, Ncapg2, Ncaph, Ncaph2, Ncbp1, Ncbp2,
Ncbp2as2, Ncdn, Nceh1, Nck1, Nckap5, Nckipsd, Ncln, Ncoa4, Ncoa6, Ncor2, Ncstn, Ndc80, Nde1, Ndel1, Ndfip2, Ndor1, Ndrg2, Ndufa1, Ndufa10, Ndufa11, Ndufa12, Ndufa13, Ndufa2, Ndufa3, Ndufa5,
Ndufa6, Ndufa7, Ndufab1, Ndufaf2, Ndufaf3, Ndufaf4, Ndufaf6, Ndufaf7, Ndufaf8, Ndufb2, Ndufb3, Ndufb5, Ndufb6, Ndufb9, Ndufc1, Ndufs1, Ndufs2, Ndufs3, Ndufs6, Ndufs7, Ndufs8, Ndufv1, Ndufv2, Ndufv3, Necab1,
Necap2, Nectin2, Nedd1, Neil1, Neil2, Nek1, Nek11, Nek2, Nek4, Nek8, Nek9, Nelfa, Nelfb, Nelfcd, Nelfe, Nemf, Nemp1, Net1, Neu1, Neurl2, Neurl4, Nf1, Nf2, Nfatc2ip, Nfatc3,
Nfe2l1, Nfe2l2, Nfic, Nfil3, Nfkbia, Nfkbib, Nfkbie, Nfkbil1, Nfkbiz, Nfs1, Nfx1, Nfxl1, Nfya, Nfyb, Nfyc, Ngdn, Ngef, Nherf1, Nhlrc3, Nhp2, Nhsl1, Niban2, Nif3l1, Nifk, Ninj1,
Ninj2, Ninl, Nip7, Nipa2, Nipal1, Nipsnap1, Nipsnap2, Nisch, Nit1, Nkiras1, Nkrf, Nktr, Nle1, Nlgn2, Nlk, Nln, Nlrp12, Nlrx1, Nmbr, Nmd3, Nme1, Nme2, Nme6, Nme7, Nmral1,
Nmt1, Nnmt, Nnt, Noa1, Noazfp, Noc2l, Noc3l, Noc4l, Noct, Nod1, Nol10, Nol11, Nol12, Nol6, Nol7, Nol8, Nol9, Nolc1, Nomo1, Nop14, Nop16, Nop2, Nop53, Nop56, Nopchap1,
Nosip, Nostrin, Npas2, Npat, Npc1, Npc2, Npepl1, Nphp1, Nphp3, Npl, Nprl2, Nptn, Nptx2, Nr0b2, Nr1d1, Nr1h2, Nr1i2, Nr2c1, Nr2c2, Nr2f6, Nr3c2, Nr4a2, Nr4a3, Nr5a2, Nr6a1,
Nradd, Nrarp, Nras, Nrbf2, Nrdc, Nrde2, Nrep, Nrg4, Nrip1, Nrip3, Nrp1, Nrtn, Nsa2, Nsd3, Nsdhl, Nsf, Nsfl1c, Nsmce1, Nsmce2, Nsmce3, Nsmce4a, Nsmf, Nsrp1, Nsun3, Nsun4,
Nsun6, Nt5c2, Nt5c3, Nt5dc3, Nt5e, Nt5m, Ntan1, Ntaq1, Nthl1, Ntmt1, Ntn3, Ntrk1, Nuak2, Nub1, Nubp2, Nubpl, Nucb1, Nucb2, Nucks1, Nucleolin, Nudc, Nudcd3, Nudt12, Nudt13, Nudt16,
Nudt18, Nudt19, Nudt2, Nudt21, Nudt3, Nudt6, Nudt7, Nudt8, Nudt9, Nuf2, Nufip1, Nufip2, Nuggc, Numb, Numbl, Nup107, Nup133, Nup153, Nup188, Nup205, Nup210, Nup214, Nup35, Nup42, Nup50,
Nup54, Nup58, Nup85, Nup88, Nup93, Nus1, Nusap1, Nvl, Nxf1, Nxpe3, Oacyl, Oaf, Oard1, Oat, Oaz1, Obsl1, Ocel1, Ociad1, Odad1, Odad3, Odad4, Odf2, Odf2l, Odr4, Ofd1,
Ogdh, Ogdhl, Ogfod1, Ogfod2, Ogfrl1, Ogg1, Ogt, Oip5, Ola1, Olfml1, Opa1, Opa3, Oplah, Opn3, Optc, Optn, Or1i2, Or9m1b, Orai1, Orai2, Orai3, Orc1, Orc3, Orc4, Orc5,
Orc6, Orm1, Orm2, Orm3, Ormdl1, Ormdl3, Os9, Osbp, Osbpl11, Osbpl1a, Osbpl2, Osbpl5, Osbpl8, Osbpl9, Oser1, Osgep, Osgepl1, Osgin1, Ost4, Ostc, Ostf1, Ostm1, Otub1, Otud1, Otud3,
Otud4, Otud6b, Otulin, Ovca2, Ovgp1, Oxa1l, Oxnad1, Oxr1, Oxsm, Oxsr1, P2rx4, P2ry2, P3h1, P4ha2, P4hb, Pa2g4, Pabir1, Pabpc1, Pabpc4, Pabpn1, Pacrg, Pacrgl, Pacsin2, Paf1, Pafah1b1,
Pafah1b2, Pafah1b3, Pafah2, Paics, Paip2b, Pak1ip1, Pak2, Pak4, Palld, Palmd, Pals1, Pam16, Pan2, Pan3, Pank1, Pank3, Pank4, Papola, Pappa2, Papss1, Paqr3, Pard3, Pard6a, Pard6b, Park7,
Parl, Parn, Parp11, Parp16, Parp2, Parp3, Parp4, Parp6, Pask, Pate2, Pax5, Paxbp1, Paxip1, Paxx, Pbld1, Pbld2, Pbrm1, Pbx1, Pbx3, Pbx4, Pbxip1, Pcbp1, Pcbp2, Pcbp3, Pcca,
Pccb, Pcdh1, Pcdh10, Pcdhgc3, Pced1a, Pcf11, Pcgf2, Pcgf3, Pcgf5, Pcid2, Pcif1, Pck1, Pclaf, Pcm1, Pcmt1, Pcmtd1, Pcmtd2, Pcna, Pcnp, Pcnt, Pcnx3, Pcnx4, Pcsk4, Pcsk6, Pcsk9,
Pcx, Pcyox1l, Pcyt1a, Pcyt2, Pdap1, Pdcd11, Pdcd2, Pdcd2l, Pdcd4, Pdcd6ip, Pdcd7, Pdcl, Pdcl3, Pde12, Pde4c, Pde4d, Pde4dip, Pde8a, Pdha1, Pdhb, Pdia3, Pdia4, Pdia5, Pdia6, Pdik1l,
Pdk1, Pdk2, Pdk4, Pdlim5, Pdp1, Pdp2, Pdpr, Pdrg1, Pds5b, Pdss1, Pdxdc1, Pdxk, Pdzd11, Pdzd8, Pdzk1, Pdzrn3, Peak1, Pecr, Peds1, Pef1, Peli1, Pelo, Pelp1, Pemt, Pepd,
Per1, Per2, Per3, Pes1, Pet100, Pex1, Pex10, Pex11g, Pex12, Pex19, Pex3, Pfas, Pfdn4, Pfdn6, Pfkfb1, Pfkfb2, Pfkfb3, Pfn1, Pfn3, Pfn4, Pgam1, Pgap2, Pgap3, Pgd, Pgghg,
Pgk1, Pglyrp2, Pgm1, Pgm2, Pgm2l1, Pgm3, Pgp, Pgpep1l, Pgrmc2, Phactr4, Phax, Phb1, Phb2, Phc2, Phc3, Pheta2, Phf1, Phf12, Phf13, Phf14, Phf19, Phf20, Phf20l1, Phf3, Phf5a,
Phf7, Phf8, Phip, Phkb, Phkg1, Phkg2, Phlpp1, Phlpp2, Phospho1, Phospho2, Phpt1, Phrf1, Phtf2, Phyh, Phykpl, Pi4k2a, Pi4ka, Pias4, Picalm, Pick1, Pidd1, Piezo1, Piga, Pigb, Pigf,
Pigg, Pigl, Pigm, Pigo, Pigp, Pigq, Pigr, Pigs, Pigt, Pigu, Pigw, Pigx, Pigyl, Pih1d1, Pik3ap1, Pik3c2a, Pik3c2g, Pik3c3, Pik3ca, Pik3r1, Pik3r2, Pik3r3, Pikfyve, Pim2, Pim3,
Pin1, Pip4k2c, Pip4p1, Pip5k1a, Pip5k1c, Pir, Pisd, Pithd1, Pitpna, Pitpnb, Pitpnc1, Pitrm1, Pitx3, Pja2, Pkd1, Pkdcc, Pklr, Pkn1, Pkn2, Pkn3, Pknox1, Pkp4, Pla2g12a, Pla2g4f, Pla2g6,
Plaa, Plag1, Plbd2, Plcg1, Plcg2, Plcxd2, Pld2, Pld3, Plec, Plekha1, Plekha4, Plekha6, Plekha8, Plekhf2, Plekhg2, Plekhg3, Plekhj1, Plekhm1, Plekho2, Plg, Plin2, Plin4, Plin5, Plk2, Plk3,
Plk4, Plod3, Plpp1, Plpp2, Plpp5, Plscr1, Plscr3, Plxnd1, Pm20d1, Pm20d2, Pms1, Pms2, Pmvk, Pnisr, Pnkd, Pnn, Pno1, Pnpla2, Pnpla3, Pnpla6, Pnpla7, Pnpla8, Pnpo, Pnrc1, Poc5,
Pofut2, Pogk, Poglut1, Poglut2, Pogz, Polb, Pold1, Pold2, Pold3, Poldip2, Pole3, Pole4, Polg, Polg2, Polh, Poli, Polk, Poln, Polr1b, Polr1c, Polr1d, Polr1e, Polr1f, Polr1g, Polr1h,
Polr1has, Polr2a, Polr2b, Polr2e, Polr2g, Polr2h, Polr2i, Polr3a, Polr3b, Polr3c, Polr3d, Polr3e, Polr3f, Polr3g, Polr3h, Polr3k, Pom121, Pomgnt1, Pop1, Pop4, Pop5, Pop7, Por, Pot1a, Pou2af1,
Pou2f1, Ppa1, Ppan, Ppara, Ppard, Ppargc1a, Ppat, Ppcdc, Ppcs, Ppfia1, Ppfia3, Ppfibp1, Pphln1, Ppia, Ppib, Ppie, Ppig, Ppih, Ppil1, Ppil3, Ppil4, Ppip5k1, Ppip5k2, Ppm1a, Ppm1b,
Ppm1d, Ppm1f, Ppm1g, Ppm1h, Ppm1k, Ppm1l, Ppme1, Ppox, Ppp1cb, Ppp1r10, Ppp1r11, Ppp1r12b, Ppp1r12c, Ppp1r13b, Ppp1r13l, Ppp1r14b, Ppp1r15a, Ppp1r15b, Ppp1r16a, Ppp1r21, Ppp1r35, Ppp1r37, Ppp1r3b, Ppp1r3c, Ppp1r3e,
Ppp1r3f, Ppp1r42, Ppp1r7, Ppp1r8, Ppp2ca, Ppp2r1a, Ppp2r1b, Ppp2r2a, Ppp2r2d, Ppp2r3d, Ppp2r5a, Ppp3ca, Ppp3r1, Ppp4c, Ppp4r2, Ppp4r3a, Ppp4r3b, Ppp6c, Ppp6r1, Ppp6r3, Pprc1, Ppt1, Ppwd1, Pqbp1, Pradc1,
Pramel12, Prcc, Prcp, Prdm1, Prdm10, Prdm4, Prdx1, Prdx4, Prdx5, Prdx6, Preb, Prelid1, Prelid2, Prelid3a, Prepl, Prickle4, Prkab2, Prkaca, Prkacb, Prkag1, Prkag2, Prkar1a, Prkar1b, Prkar2b, Prkcd,
Prkcsh, Prkcz, Prkn, Prkrip1, Prlr, Prmt3, Prmt5, Prmt7, Prmt9, Prn, Prnp, Proc, Prorp, Prorsd1, Proser1, Proser3, Proz, Prpf19, Prpf3, Prpf31, Prpf38a, Prpf38b, Prpf39, Prpf4, Prpf40a,
Prpf6, Prpf8, Prps1, Prr11, Prr13, Prr14, Prr15, Prrc1, Prrc2a, Prrc2c, Prrg2, Prss16, Prxl2a, Prxl2b, Prxl2c, Psap, Psat1, Psen1, Psen2, Pskh1, Psma1, Psma3, Psma4, Psma5, Psma7,
Psmb10, Psmb2, Psmb3, Psmb4, Psmb5, Psmb6, Psmb8, Psmb9, Psmc3, Psmc3ip, Psmc4, Psmc5, Psmd1, Psmd11, Psmd12, Psmd13, Psmd14, Psmd2, Psmd3, Psmd5, Psmd6, Psmd8, Psmd9, Psme1, Psme2,
Psme3, Psme3ip1, Psme4, Psmg1, Psmg2, Psmg3, Psph, Ptbp1, Ptch1, Ptch2, Pten, Ptges, Ptges2, Ptges3, Ptgfr, Ptgr2, Ptk2, Ptma, Ptov1, Ptp4a1, Ptp4a2, Ptp4a3, Ptpa, Ptpdc1, Ptpn12,
Ptpn2, Ptpn21, Ptpn23, Ptpn4, Ptpn6, Ptprd, Ptprg, Ptprk, Ptprs, Ptpru, Ptrh1, Ptrh2, Ptrhd1, Pts, Pttg1, Pttg1ip, Pum3, Purb, Pus1, Pus3, Pus7, Pus7l, Pusl1, Pwp1, Pwp2,
Pwwp2a, Pwwp3a, Pxdc1, Pxmp4, Pxn, Pxylp1, Pycr1, Pycr2, Pygb, Pygl, Pygo2, Pyroxd1, Pyroxd2, Pzp2, Qars1, Qdpr, Qki, Qpctl, Qsox1, Qsox2, Qtgal, Qtrt1, Qtrt2, R3hcc1, R3hcc1l,
R3hdm1, R3hdm2, Rab10, Rab11a, Rab11b, Rab11fip1, Rab11fip3, Rab11fip4, Rab13, Rab14, Rab17, Rab18, Rab1a, Rab20, Rab21, Rab22a, Rab23, Rab24, Rab28, Rab29, Rab2b, Rab30, Rab31, Rab32, Rab33b,
Rab34, Rab35, Rab3a, Rab3d, Rab3gap2, Rab3il1, Rab40b, Rab40c, Rab43, Rab4b, Rab5a, Rab5b, Rab5if, Rab6a, Rab7, Rab8a, Rab8b, Rab9, Rabac1, Rabep1, Rabep2, Rabepk, Rabgap1, Rabgef1, Rabggtb,
Rabif, Rabl2, Rabl3, Rabl6, Rac1, Racgap1, Rack1, Rad1, Rad17, Rad18, Rad21, Rad23a, Rad23b, Rad50, Rad51, Rad51ap1, Rad51b, Rad51c, Rad52, Rad54b, Rad9a, Rad9b, Radil, Rae1, Raf1,
Rai14, Ralb, Ralbp1, Ralgapa1, Ralgapa2, Ralgapb, Ralgds, Raly, Ramacl, Ran, Ranbp1, Ranbp10, Ranbp2, Ranbp6, Rangap1, Rap2a, Rapgef2, Rapgef3, Rapgef4, Rapgef6, Raph1, Rara, Rarg, Rarres2, Rars1,
Rars2, Rasa1, Rasa3, Rasal2, Rasl11b, Rassf1, Rassf3, Rassf5, Rassf6, Rassf7, Raver1, Rb1cc1, Rbak, Rbbp4, Rbbp6, Rbbp7, Rbbp8, Rbbp9, Rbfa, Rbis, Rbks, Rbl1, Rbm12, Rbm15, Rbm15b,
Rbm17, Rbm18, Rbm19, Rbm22, Rbm25, Rbm26, Rbm33, Rbm34, Rbm38, Rbm39, Rbm4, Rbm42, Rbm43, Rbm47, Rbm48, Rbm4b, Rbm7, Rbm8a, Rbmx, Rbp4, Rbpj, Rbsn, Rbx1, Rc3h1, Rc3h2,
Rcan1, Rcan3, Rcbtb1, Rcbtb2, Rcc1, Rcc1l, Rcc2, Rccd1, Rce1, Rchy1, Rcl1, Rcor1, Rcor3, Rdh1, Rdh10, Rdh11, Rdh13, Rdh14, Rdh16, Rdh16f1, Rdh5, Rdh7, Rdh9, Recql, Recql4,
Recql5, Reep6, Relb, Rell1, Reln, Repin1, Reps2, Rer1, Rere, Resf1, Retreg1, Retreg2, Retreg3, Rev3l, Rex1bd, Rexo2, Rexo4, Rfc1, Rfc2, Rfc3, Rfc4, Rfc5, Rfesd, Rfwd3, Rfx2,
Rfx3, Rfx5, Rfxank, Rgl1, Rgl2, Rgp1, Rgs2, Rgs3, Rgs9bp, Rhbdd1, Rhbdd3, Rheb, Rhebl1, Rhno1, Rhoa, Rhobtb1, Rhog, Ribc1, Ric1, Ric8a, Ric8b, Rictor, Rida, Rigi, Ring1,
Rint1, Riok1, Riok2, Riok3, Riox2, Ripply1, Rita1, Rlf, Rlim, Rmc1, Rmdn1, Rmdn3, Rmi1, Rmnd1, Rmnd5a, Rmnd5b, Rnase4, Rnaseh1, Rnaseh2b, Rnaseh2c, Rnasek, Rnasel, Rnd1, Rnf10, Rnf103,
Rnf11, Rnf113a1, Rnf113a2, Rnf114, Rnf115, Rnf121, Rnf123, Rnf126, Rnf128, Rnf13, Rnf130, Rnf138rt1, Rnf14, Rnf141, Rnf145, Rnf146, Rnf149, Rnf152, Rnf166, Rnf168, Rnf170, Rnf181, Rnf185, Rnf186, Rnf187,
Rnf19b, Rnf20, Rnf213, Rnf214, Rnf216, Rnf217, Rnf220, Rnf227, Rnf24, Rnf26, Rnf31, Rnf32, Rnf34, Rnf38, Rnf39, Rnf4, Rnf40, Rnf43, Rnf44, Rnf5, Rnf7, Rnft1, Rnft2, Rnh1, Rnmt,
Rnps1, Ro60, Rock2, Rogdi, Rom1, Rorc, Rp2, Rpa1, Rpa3, Rpain, Rpe, Rpgrip1l, Rpia, Rpl10, Rpl10a, Rpl11, Rpl13, Rpl13a, Rpl14, Rpl15, Rpl18, Rpl18a, Rpl19, Rpl21, Rpl22,
Rpl22l1, Rpl23, Rpl23a, Rpl24, Rpl26, Rpl27, Rpl27a, Rpl28, Rpl3, Rpl30, Rpl31, Rpl34, Rpl36, Rpl37, Rpl37a, Rpl39, Rpl4, Rpl41, Rpl5, Rpl6, Rpl7, Rpl7l1, Rpl8, Rpl9, Rplp0,
Rplp1, Rplp2, Rpn1, Rpn2, Rpp14, Rpp38, Rpp40, Rprd2, Rps11, Rps14, Rps16, Rps18, Rps19, Rps2, Rps20, Rps21, Rps23, Rps23rg1, Rps24, Rps25, Rps26, Rps27, Rps27a, Rps27l, Rps28,
Rps29, Rps3, Rps3a1, Rps4x, Rps5, Rps6, Rps6ka2, Rps6ka5, Rps6kb1, Rps6kb2, Rps6kc1, Rps6kl1, Rps7, Rps8, Rps9, Rpsa, Rpusd1, Rpusd2, Rpusd3, Rpusd4, Rragb, Rragc, Rras, Rrbp1, Rreb1,
Rrm1, Rrn3, Rrp1, Rrp12, Rrp15, Rrp1b, Rrp36, Rrp7a, Rrp8, Rrp9, Rrs1, Rsad1, Rsad2, Rsbn1, Rsl1, Rsl24d1, Rsph3a, Rsph3b, Rsph4a, Rspry1, Rsrp1, Rsu1, Rtf2, Rtkn, Rtl9,
Rtn2, Rtn4, Rtp3, Rtraf, Rubcn, Rufy1, Rufy3, Rundc3a, Rusc1, Rusc2, Rusf1, Ruvbl1, Ruvbl2, Rwdd1, Rwdd2a, Rwdd4a, Rxrb, Rxrg, S100a1, S100a16, S100pbp, S1pr2, Saa1, Saa2, Sac3d1,
Sack1g, Sacm1l, Sacs, Sae1, Safb, Safb2, Samd8, Samhd1, Samm50, Sap30, Sap30bp, Sap30l, Sapcd2, Sar1a, Saraf, Sardh, Sart3, Sash1, Sass6, Sat1, Satb2, Saxo2, Saxo6, Sbds, Sbf1,
Sbno1, Sc5d, Scaf1, Scaf8, Scai, Scamp1, Scamp2, Scamp3, Scamp4, Scap, Scarb1, Scarb2, Scfd1, Scfd2, Scg2, Sclt1, Scly, Scn8a, Scnm1, Sco1, Sco2, Scoc, Scp2, Scrib, Scrn3,
Scyl1, Scyl2, Sdad1, Sdcbp, Sde2, Sdf2, Sdf2l1, Sdf4, Sdha, Sdhb, Sdhc, Sds, Sdsl, Sec11a, Sec11c, Sec13, Sec14l2, Sec14l4, Sec16a, Sec16b, Sec22a, Sec22b, Sec22c, Sec23a, Sec23b,
Sec23ip, Sec24a, Sec24c, Sec24d, Sec31a, Sec61a1, Sec61a2, Sec61b, Sec61g, Sec62, Sec63, Secisbp2, Sectm1b, Seh1l, Sel1l, Selenbp1, Selenof, Selenoh, Selenoi, Selenok, Selenom, Selenos, Selenot, Sema4a, Sema4b,
Sema4g, Sema5a, Sema6b, Senp1, Senp2, Senp3, Senp5, Senp8, Sephs2, Sepsecs, Septin10, Septin11, Septin2, Septin7, Septin9, Serac1, Serbp1, Serf2, Sergef, Serinc1, Serinc3, Serinc4, Serp1, Serpina10, Serpina1a,
Serpina1b, Serpina1c, Serpina1d, Serpina3i, Serpina3k, Serpina3m, Serpina3n, Serpina6, Serpinc1, Serpine1, Serping1, Sertad2, Sertad3, Sesn1, Sesn2, Sesn3, Set, Setd1a, Setd1b, Setd3, Setd5, Setd6, Setd7, Setx, Sf1,
Sf3a2, Sf3a3, Sf3b1, Sf3b2, Sfi1, Sfmbt1, Sfpq, Sfr1, Sfrp4, Sft2d1, Sft2d2, Sfxn2, Sfxn5, Sgf29, Sgip1, Sgk2, Sgk3, Sgms1, Sgms2, Sgo1, Sgpp1, Sgsh, Sgsm1, Sgta, Sgtb,
Sh2b1, Sh3bgrl2, Sh3bp4, Sh3bp5l, Sh3gl1, Sh3glb1, Sharpin, Shb, Shc1, Shcbp1, Shcbp1l, Shfl, Shisa5, Shisa7, Shld1, Shmt1, Shoc2, Shpk, Shprh, Shq1, Shroom1, Shroom3, Siah1b, Sidt2, Sigmar1,
Sik3, Sil1, Sin3a, Sinhcaf, Sipa1l3, Sir2l1, Siral2, Sirt1, Sirt2, Sirt3, Sirt4, Sirt6, Siva1, Ska2, Ska3, Skap2, Skic2, Skic3, Skic8, Skil, Skp1, Skp2, Slain2, Slbp, Slc10a2,
Slc10a3, Slc10a6, Slc11a2, Slc12a6, Slc12a7, Slc12a9, Slc13a5, Slc15a4, Slc16a10, Slc16a12, Slc16a13, Slc16a2, Slc16a5, Slc17a2, Slc17a9, Slc18a1, Slc19a2, Slc1a4, Slc1a5, Slc20a1, Slc22a1, Slc22a27, Slc22a4, Slc22a7, Slc23a1,
Slc23a3, Slc25a1, Slc25a10, Slc25a13, Slc25a14, Slc25a16, Slc25a20, Slc25a22, Slc25a25, Slc25a26, Slc25a27, Slc25a28, Slc25a29, Slc25a3, Slc25a30, Slc25a32, Slc25a33, Slc25a35, Slc25a39, Slc25a40, Slc25a42, Slc25a45, Slc25a46, Slc25a47, Slc25a5,
Slc25a51, Slc25a53, Slc26a1, Slc26a11, Slc26a6, Slc27a2, Slc27a5, Slc29a1, Slc2a9, Slc30a1, Slc30a5, Slc30a6, Slc30a7, Slc30a9, Slc31a1, Slc31a2, Slc33a1, Slc33a2, Slc35a2, Slc35a3, Slc35a4, Slc35a5, Slc35b1, Slc35b2, Slc35b3,
Slc35c1, Slc35d1, Slc35e1, Slc35e3, Slc35f5, Slc35f6, Slc36a1, Slc36a4, Slc37a1, Slc37a3, Slc38a10, Slc38a12, Slc38a3, Slc38a6, Slc38a7, Slc39a1, Slc39a11, Slc39a13, Slc39a14, Slc39a6, Slc39a7, Slc39a8, Slc39a9, Slc3a2, Slc41a2,
Slc43a1, Slc44a1, Slc45a4, Slc46a3, Slc47a1, Slc49a4, Slc4a1ap, Slc4a2, Slc4a7, Slc5a6, Slc60a2a, Slc61a1, Slc66a1, Slc66a2, Slc68a1, Slc68a2, Slc6a12, Slc6a21, Slc72a1, Slc75a1, Slc7a1, Slc7a11, Slc7a2, Slc7a5, Slc7a6,
Slc7a6os, Slc8b1, Slc9a1, Slc9d1, Slco1b2, Slco2b1, Slf2, Slmap, Slpi, Sltm, Slx1b, Slx4, Slx9, Smad1, Smad2, Smad3, Smad4, Smad6, Smad7, Smap1, Smap2, Smarca5, Smarcad1, Smarcd2, Smarce1,
Smc1a, Smc2, Smc3, Smc4, Smcr8, Smdt1, Smg1, Smg7, Smg9, Smim11, Smim12, Smim14, Smim19, Smim26, Smim29, Smim30, Smim33, Smim35, Smim7, Smn1, Smndc1, Smpd1, Smpd3, Smpd4, Smu1,
Smyd4, Smyd5, Snai1, Snai3, Snap23, Snap29, Snapc1, Snapc3, Snapc5, Snapin, Snd1, Snhg16, Snip1, Snn, Snrnp200, Snrnp25, Snrnp27, Snrnp35, Snrnp40, Snrnp48, Snrnp70, Snrpa, Snrpb, Snrpc, Snrpd2,
Snrpd3, Snrpe, Snrpg, Sntb1, Sntg2, Snu13, Snupn, Snw1, Snx1, Snx10, Snx11, Snx13, Snx14, Snx15, Snx16, Snx17, Snx18, Snx2, Snx21, Snx27, Snx3, Snx30, Snx32, Snx33, Snx5,
Snx7, Snx8, Soat2, Socs2, Socs3, Socs5, Sod1, Sod2, Son, Sorbs1, Sorbs2, Sorbs3, Sord, Sos2, Sowahc, Sox30, Sox8, Sox9, Sp1, Sp2, Sp5, Spaca6, Spag4, Spag5, Spag9,
Spart, Spata17, Spata2, Spata2l, Spata6l, Spata7, Spc25, Spcs1, Spcs2, Spcs3, Spdye4b, Specc1l, Spg11, Sphk1, Sphk2, Spice1, Spin1, Spindoc, Spink10, Spint2, Spmip2, Spmip7, Spns1, Spns2, Spout1,
Sppl2a, Sppl3, Spred2, Spring1, Sprtn, Spry1, Spryd3, Spryd4, Spryd7, Spsb1, Spsb3, Sptb, Sptbn4, Sptlc2, Sptssa, Spty2d1, Sqle, Sqor, Sqstm1, Sra1, Srcap, Srd5a3, Srebf1, Srebf2, Srek1ip1,
Srf, Srfbp1, Srl, Srm, Srp14, Srp19, Srp68, Srp9, Srpra, Srprb, Srr, Srrm1, Srrm2, Srrm4, Srrt, Srsf1, Srsf10, Srsf11, Srsf2, Srsf3, Srsf4, Srsf5, Srsf6, Srsf7, Srxn1,
Ss18, Ss18l1, Ss18l2, Ssbp1, Ssbp3, Ssc4d, Ssh3, Ssna1, Ssr1, Ssr2, Ssr3, Ssr4, Ssu72, St13, St3gal4, St3gal5, St6galnac3, St7, Stab2, Stag1, Stag2, Stag3, Stam, Stam2, Stambp,
Stambpl1, Stap2, Stard10, Stard13, Stard3nl, Stard4, Stard5, Stard7, Stard9, Stat3, Stat5a, Stat5b, Stau1, Steap2, Stil, Stip1, Stk11, Stk11ip, Stk17b, Stk25, Stk32c, Stk35, Stk38, Stk38l, Stk4,
Stkld1, Stmn1, Stn1, Stom, Stoml1, Ston1, Stpg2, Stradb, Strap, Strn3, Stt3a, Stt3b, Stx12, Stx16, Stx18, Stx4a, Stx5a, Stx6, Stxbp2, Stxbp3, Stxbp6, Styx, Styxl1, Sub1, Sucla2,
Suclg1, Suco, Sufu, Sugct, Sugp2, Sugt1, Sulf2, Sult1b1, Sult1c2, Sult2b1, Sult5a1, Sumf1, Sumf2, Sumo2, Sumo3, Sun1, Sun2, Suox, Supt16, Supt3, Supt4a, Supt5, Supt6, Supt7l, Supv3l1,
Surf1, Surf2, Surf4, Susd1, Susd2, Susd6, Suv39h1, Suv39h2, Suz12, Svil, Svip, Swap70, Swi5, Swsap1, Swt1, Sycp2l, Syf2, Sympk, Syn1, Syncrip, Syne4, Syngr4, Synj2, Synj2bp, Synpo,
Synrg, Sypl1, Sypl2, Sys1, Syt11, Syt12, Syvn1, Szrd1, Tab2, Tacc2, Tacc3, Taco1, Tada1, Tada2b, Taf1, Taf10, Taf11, Taf12, Taf13, Taf15, Taf1a, Taf1c, Taf1d, Taf3, Taf4,
Taf4b, Taf5, Taf5l, Taf6, Taf6l, Taf7, Taf8, Taf9, Tagln2, Taldo1, Tanc2, Tango2, Tango6, Tap1, Tapbp, Tapbpl, Tapt1, Tarbp2, Tardbp, Tars1, Tas1r1, Tasor2, Tasp1, Tatdn1, Tatdn2,
Tax1bp1, Tbc1d10a, Tbc1d10b, Tbc1d12, Tbc1d13, Tbc1d14, Tbc1d15, Tbc1d17, Tbc1d2, Tbc1d20, Tbc1d22a, Tbc1d22b, Tbc1d23, Tbc1d24, Tbc1d25, Tbc1d31, Tbc1d32, Tbc1d5, Tbc1d7, Tbc1d8b, Tbcc, Tbccd1, Tbcd, Tbce, Tbcel,
Tbck, Tbk1, Tbkbp1, Tbl2, Tbl3, Tbp, Tbpl1, Tbrg1, Tbrg4, Tcaim, Tcam1, Tcea1, Tceal1, Tceal8, Tceal9, Tcerg1, Tcf12, Tcf19, Tcf25, Tcf3, Tcf4, Tcf7l2, Tchp, Tcim, Tcn2,
Tcof1, Tcp1, Tcp11l2, Tcta, Tcte2, Tctn3, Tdg, Tdp2, Tdrd3, Tdrd7, Tdrkh, Tdrp, Tecpr1, Tecpr2, Tecr, Tedc1, Tedc2, Tef, Telo2, Ten1, Tent2, Tent4a, Tent5a, Tent5b, Tent5d,
Tepsin, Terf2ip, Tes, Tesk2, Tet2, Tex10, Tex12, Tex14, Tex2, Tex261, Tex30, Tfam, Tfap4, Tfb1m, Tfb2m, Tfcp2, Tfcp2l1, Tfe3, Tfeb, Tfec, Tfg, Tfip11, Tfpt, Tfrc, Tgds,
Tgfbr1, Tgfbrap1, Tgif1, Tgif2, Tgs1, Thada, Thap1, Thap12, Thap7, Them4, Them7, Thg1l, Thnsl1, Thnsl2, Thoc1, Thoc2, Thoc3, Thoc6, Thop1, Thpo, Thrap3, Thrb, Thrsp, Thumpd1, Thumpd2,
Thumpd3, Thyn1, Tial1, Ticam1, Ticrr, Tie1, Tifa, Tigar, Tigd2, Tigd5, Timd2, Timm10, Timm10b, Timm13, Timm17a, Timm17b, Timm21, Timm22, Timm29, Timm44, Timm50, Timm8a1, Timm9, Timmdc1, Tinf2,
Tiprl, Tkfc, Tlcd1, Tlcd2, Tlcd3b, Tlcd4, Tle1, Tle3, Tle4, Tle6, Tln1, Tm2d2, Tm4sf4, Tm6sf2, Tm7sf2, Tm9sf1, Tm9sf2, Tm9sf3, Tm9sf4, Tma16, Tma7, Tmbim1, Tmbim4, Tmbim6, Tmc1,
Tmc6, Tmcc1, Tmcc3, Tmco1, Tmco4, Tmco6, Tmed1, Tmed10, Tmed2, Tmed3, Tmed4, Tmed5, Tmed7, Tmed9, Tmeff2, Tmem101, Tmem102, Tmem106b, Tmem107, Tmem108, Tmem109, Tmem11, Tmem115, Tmem116, Tmem120a,
Tmem120b, Tmem123, Tmem125, Tmem126a, Tmem126b, Tmem127, Tmem129, Tmem131, Tmem135, Tmem140, Tmem141, Tmem143, Tmem144, Tmem147, Tmem14c, Tmem154, Tmem160, Tmem161a, Tmem161b, Tmem165, Tmem167, Tmem167b, Tmem168, Tmem169, Tmem170,
Tmem170b, Tmem171, Tmem175, Tmem176a, Tmem176b, Tmem177, Tmem179b, Tmem181a, Tmem183a, Tmem184a, Tmem184c, Tmem19, Tmem192, Tmem198, Tmem203, Tmem205, Tmem208, Tmem214, Tmem217, Tmem218, Tmem219, Tmem222, Tmem223, Tmem230, Tmem238,
Tmem243, Tmem248, Tmem25, Tmem256, Tmem258, Tmem259, Tmem260, Tmem266, Tmem267, Tmem33, Tmem38a, Tmem39a, Tmem41b, Tmem42, Tmem43, Tmem50a, Tmem50b, Tmem60, Tmem64, Tmem65, Tmem67, Tmem68, Tmem71, Tmem79, Tmem86a,
Tmem86b, Tmem87a, Tmem9, Tmem97, Tmem9b, Tmie, Tmpo, Tmppe, Tmprss6, Tmt1a, Tmtc2, Tmtc3, Tmtc4, Tmub1, Tmub2, Tmx3, Tmx4, Tnfaip1, Tnfaip3, Tnfaip6, Tnfaip8, Tnfaip8l1, Tnfrsf1b, Tnfrsf21, Tnfrsf23,
Tnfrsf9, Tnip1, Tnip2, Tnk2, Tnks, Tnnt1, Tnpo1, Tnpo2, Tnpo3, Tnrc18, Tnrc6a, Tnrc6b, Tnrc6c, Tns1, Tob1, Toe1, Togaram1, Tom1, Tom1l1, Tom1l2, Tomm20, Tomm34, Tomm40, Tomm6, Top1,
Top2a, Top2b, Top3a, Top3b, Top6bl, Topbp1, Topors, Tor1aip1, Tor1aip2, Tor3a, Tox4, Tpd52, Tpd52l2, Tpgs2, Tpm1, Tpm2, Tpm4, Tpmt, Tpp1, Tpp2, Tppp3, Tpr, Tpra1, Tprg1l, Tprn,
Tpst1, Tpst2, Tpt1, Tpx2, Tra2a, Tra2b, Trabd, Traf2, Traf5, Traf7, Trafd1, Trak2, Tram1, Trap1, Trappc1, Trappc10, Trappc11, Trappc12, Trappc13, Trappc2, Trappc2b, Trappc2l, Trappc3, Trappc4, Trappc6a,
Trappc8, Treh, Trex1, Trf, Triap1, Trib1, Trib3, Trim16, Trim17, Trim23, Trim25, Trim26, Trim27, Trim30a, Trim30d, Trim37, Trim39, Trim41, Trim45, Trim46, Trim68, Trim7, Triobp, Trip12, Trip4,
Trip6, Trmo, Trmt1, Trmt10a, Trmt10c, Trmt112, Trmt13, Trmt1l, Trmt2a, Trmt44, Trmt5, Trmt6, Trmt61a, Trmt9b, Trnau1ap, Trnt1, Troap, Trp53, Trp53bp1, Trp53bp2, Trp53inp1, Trp53inp2, Trpc1, Trpc4ap, Trpm4,
Trpm7, Trpm8, Trrap, Trub2, Tsacc, Tsc1, Tsc2, Tsc22d1, Tsc22d2, Tsc22d3, Tsc22d4, Tsen15, Tsen2, Tsen54, Tsfm, Tsg101, Tsga10, Tshz2, Tsku, Tsn, Tsnax, Tsnaxip1, Tspan12, Tspan13, Tspan14,
Tspan31, Tspyl1, Tspyl2, Tspyl4, Tspyl5, Tsr1, Tsr2, Tsr3, Tssc4, Tssk6, Tst, Tstd2, Tstd3, Ttbk2, Ttc1, Ttc12, Ttc13, Ttc14, Ttc16, Ttc19, Ttc21a, Ttc21b, Ttc23, Ttc3, Ttc33,
Ttc38, Ttc39a, Ttc39b, Ttc39c, Ttc39d, Ttc41, Ttc7, Ttc8, Ttc9c, Ttf1, Tti2, Ttk, Ttll1, Ttll11, Ttll12, Ttll13, Ttll5, Ttll9, Ttpa, Ttr, Ttyh1, Tubb2a, Tubb4b, Tubb5, Tubd1,
Tube1, Tubg1, Tubgcp2, Tubgcp6, Tuft1, Tulp4, Tusc2, Tut1, Tut7, Tvp23b, Twf1, Twnk, Txlna, Txlng, Txn1, Txn2, Txndc11, Txndc12, Txndc16, Txndc5, Txndc9, Txnip, Txnl1, Txnl4a, Txnl4b,
Txnrd1, Txnrd2, Tymp, Tyms, Tysnd1, Tyw1, Tyw2, Tyw5, Tzmp1, U2af1, U2surp, Uaca, Uap1, Uap1l1, Uba1, Uba5, Uba52, Uba6, Ubac2, Ubald1, Ubald2, Ubap1, Ubap2, Ubap2l, Ubb,
Ubc, Ube2b, Ube2c, Ube2d2a, Ube2d3, Ube2e2, Ube2e3, Ube2f, Ube2g1, Ube2g2, Ube2h, Ube2i, Ube2j1, Ube2j2, Ube2m, Ube2n, Ube2q1, Ube2q2, Ube2s, Ube2t, Ube2v1, Ube2w, Ube3c, Ube4a, Ube4b,
Ubfd1, Ubl4a, Ubl7, Ubn1, Ubn2, Ubox5, Ubp1, Ubqln1, Ubqln4, Ubr2, Ubr3, Ubr4, Ubr5, Ubr7, Ubtd1, Ubxn1, Ubxn10, Ubxn11, Ubxn4, Ubxn6, Ubxn8, Uchl3, Uchl5, Uck2, Ufd1,
Ufl1, Ufm1, Ufsp1, Ufsp2, Ugdh, Uggt1, Uggt2, Ugp2, Ugt1a1, Ugt1a6a, Ugt1a6b, Ugt2b1, Ugt2b35, Uhrf1, Uhrf2, Ulk1, Ulk2, Umad1, Umps, Unc13a, Unc13b, Unc45a, Unc50, Unc93a2, Ung,
Unk, Unkl, Uox, Upf2, Upf3a, Upf3b, Upp1, Upp2, Uqcc1, Uqcc2, Uqcc3, Uqcc4, Uqcc5, Uqcc6, Uqcrb, Uqcrc1, Uqcrfs1, Uqcrq, Urad, Urah, Urb1, Urb2, Urgcp, Urm1, Uroc1,
Urod, Uros, Use1, Usf1, Usf2, Uso1, Usp1, Usp12, Usp14, Usp16, Usp18, Usp19, Usp2, Usp20, Usp22, Usp27x, Usp28, Usp3, Usp31, Usp32, Usp33, Usp34, Usp36, Usp37, Usp38,
Usp39, Usp42, Usp43, Usp48, Usp5, Usp53, Usp54, Usp6nl, Usp8, Usp9x, Uspl1, Utp11, Utp14b, Utp15, Utp18, Utp20, Utp25, Utp3, Utp4, Uty, Uvrag, Uvssa, Uxs1, Vac14, Vamp1,
Vamp2, Vamp3, Vamp4, Vamp5, Vapa, Vapb, Vars1, Vars2, Vasn, Vasp, Vav2, Vbp1, Vcan, Vcp, Vcpip1, Vcpkmt, Vdac1, Vdac2, Vegfa, Vegfb, Vezt, Vgf, Vgll4, Vipas39, Vkorc1,
Vkorc1l1, Vma12, Vma21, Vma22, Vmac, Vmn1r4, Vmp1, Vnn1, Vnn3, Vpreb1a, Vps11, Vps13a, Vps13b, Vps13d, Vps16, Vps18, Vps26a, Vps26c, Vps28, Vps29, Vps33a, Vps35, Vps35l, Vps37a, Vps37b,
Vps41, Vps4a, Vps4b, Vps50, Vps51, Vps52, Vps8, Vps9d1, Vrk1, Vrk3, Vta1, Vti1b, Vtn, Vwa1, Vwa3b, Wapl, Wars1, Wasf1, Washc1, Washc2, Washc3, Washc4, Washc5, Wasl, Wbp1,
Wbp11, Wbp1l, Wbp2, Wdcp, Wdfy1, Wdfy2, Wdpcp, Wdr1, Wdr12, Wdr13, Wdr18, Wdr19, Wdr25, Wdr26, Wdr3, Wdr31, Wdr33, Wdr35, Wdr38, Wdr4, Wdr41, Wdr43, Wdr44, Wdr45, Wdr45b,
Wdr46, Wdr48, Wdr5, Wdr53, Wdr55, Wdr59, Wdr5b, Wdr6, Wdr62, Wdr7, Wdr70, Wdr75, Wdr77, Wdr81, Wdr89, Wdr90, Wdr91, Wdsub1, Wdtc1, Wee1, Wfdc3, Wfs1, Whamm, Whr1, Wipf2,
Wipi1, Wnk1, Wnt1, Wnt10a, Wrap53, Wsb1, Wsb2, Wtap, Wwc2, Wwox, Wwp1, Wwp2, Xab2, Xaf1, Xbp1, Xdh, Xiap, Xkr9, Xlr3a, Xndc1, Xntrpc, Xpc, Xpnpep1, Xpnpep3, Xpo1,
Xpo4, Xpo5, Xpo6, Xpo7, Xpot, Xrcc1, Xrcc2, Xrcc3, Xrcc4, Xrcc5, Xrcc6, Xrn1, Xrra1, Xtbd1, Yap1, Yars1, Yars2, Ybx1, Ybx2, Yeats4, Yif1a, Yif1b, Yipf2, Yipf3, Yipf4,
Yipf5, Yipf6, Yjefn3, Yju2, Yju2b, Ykt6, Yme1l1, Yod1, Ypel2, Ypel3, Ypel5, Yrdc, Ythdc1, Ythdf1, Ythdf2, Ythdf3, Ywhab, Ywhae, Ywhag, Ywhah, Ywhaq, Ywhaz, Yy1, Zbed4, Zbed6,
Zbp1, Zbtb1, Zbtb10, Zbtb11, Zbtb16, Zbtb18, Zbtb20, Zbtb21, Zbtb22, Zbtb24, Zbtb25, Zbtb26, Zbtb3, Zbtb33, Zbtb35, Zbtb37, Zbtb39, Zbtb40, Zbtb44, Zbtb45, Zbtb46, Zbtb48, Zbtb49, Zbtb5, Zbtb6,
Zbtb7a, Zbtb7b, Zbtb8os, Zc2hc1c, Zc3h11a, Zc3h12a, Zc3h13, Zc3h14, Zc3h15, Zc3h18, Zc3h3, Zc3h4, Zc3h7a, Zc3h8, Zc3hc1, Zcchc17, Zcchc2, Zcchc7, Zcchc8, Zcrb1, Zcwpw1, Zdhhc12, Zdhhc13, Zdhhc16, Zdhhc20,
Zdhhc24, Zdhhc3, Zdhhc4, Zdhhc5, Zdhhc7, Zdhhc9, Zeb1, Zer1, Zfand2a, Zfand2b, Zfand4, Zfand5, Zfat, Zfhx2, Zfp1, Zfp1003, Zfp106, Zfp109, Zfp110, Zfp113, Zfp12, Zfp128, Zfp141, Zfp142, Zfp143,
Zfp146, Zfp148, Zfp160, Zfp169, Zfp182, Zfp184, Zfp189, Zfp2, Zfp202, Zfp207, Zfp219, Zfp24, Zfp260, Zfp263, Zfp266, Zfp267, Zfp27, Zfp273, Zfp276, Zfp277, Zfp280b, Zfp280c, Zfp280d, Zfp281, Zfp292,
Zfp316, Zfp318, Zfp322a, Zfp324, Zfp335, Zfp341, Zfp36, Zfp367, Zfp36l1, Zfp37, Zfp383, Zfp384, Zfp385b, Zfp386, Zfp40, Zfp407, Zfp408, Zfp41, Zfp410, Zfp414, Zfp426, Zfp438, Zfp444, Zfp446, Zfp454,
Zfp455, Zfp456, Zfp457, Zfp458, Zfp459, Zfp46, Zfp473, Zfp507, Zfp51, Zfp511, Zfp512, Zfp513, Zfp518a, Zfp523, Zfp526, Zfp558, Zfp563, Zfp566, Zfp568, Zfp57, Zfp574, Zfp58, Zfp592, Zfp593, Zfp595,
Zfp597, Zfp605, Zfp607b, Zfp61, Zfp617, Zfp62, Zfp622, Zfp623, Zfp637, Zfp639, Zfp64, Zfp644, Zfp65, Zfp655, Zfp661, Zfp667, Zfp672, Zfp68, Zfp687, Zfp69, Zfp691, Zfp696, Zfp706, Zfp708, Zfp709,
Zfp712, Zfp715, Zfp719, Zfp729a, Zfp740, Zfp746, Zfp747, Zfp747l1, Zfp748, Zfp759, Zfp784, Zfp787, Zfp788, Zfp790, Zfp799, Zfp800, Zfp819, Zfp825, Zfp84, Zfp846, Zfp865, Zfp866, Zfp87, Zfp871, Zfp872,
Zfp874a, Zfp874b, Zfp9, Zfp90, Zfp91, Zfp933, Zfp94, Zfp940, Zfp942, Zfp946, Zfp947, Zfp948, Zfp950, Zfp953, Zfp956, Zfp958, Zfp959, Zfp960, Zfp961, Zfp963, Zfp971, Zfp975, Zfp976, Zfp994, Zfp995,
Zfpl1, Zfpm1, Zfr, Zfr2, Zfyve1, Zfyve16, Zfyve19, Zfyve21, Zfyve26, Zfyve27, Zgpat, Zgrf1, Zhx1, Zhx2, Zhx3, Zkscan1, Zkscan14, Zkscan17, Zkscan3, Zkscan6, Zmat2, Zmiz2, Zmym1, Zmym4, Zmym6,
Zmynd12, Zmynd15, Zmynd19, Znfx1, Zng1, Znhit1, Znhit6, Znrd2, Znrf1, Znrf2, Znrf3, Zpbp2, Zpr1, Zranb1, Zranb2, Zranb3, Zrsr2, Zscan12, Zscan2, Zscan20, Zscan21, Zscan22, Zscan25, Zscan26, Zswim1,
Zswim3, Zswim4, Zswim6, Zswim7, Zswim8, Zswim9, Zwilch, Zwint, Zxdc, Zyx, Zzef1, Zzz3
